Relations of Homo sapiens IL17RA in MSigDB transcription factor motif sets, through Pathway Commons

IL17RA has its expression controlled by ELK1; SP1.